# GATA4 (GATA binding protein 4) (part 2 of 4)

Organism: Homo sapiens
Source: TFLink, small- and large-scale evidence

Targets, continued:
ECT2L, EDA, EDC3, EDC4, EDEM1, EDEM2, EDEM3, EDF1, EDN1, EDN2, EDN3, EDNRA, EDNRB, EDRF1, EEA1, EED, EEF1A1, EEF1A2, EEF1AKMT1, EEF1AKMT2, EEF1AKMT3, EEF1AKMT4, EEF1AKMT4-ECE2, EEF1B2, EEF1D,
EEF1E1, EEF1E1-BLOC1S5, EEF1G, EEF2, EEF2K, EEF2KMT, EEFSEC, EEIG1, EEIG2, EEPD1, EFCAB10, EFCAB11, EFCAB12, EFCAB13, EFCAB14, EFCAB3, EFCAB5, EFCAB6, EFCAB7, EFEMP1, EFEMP2, EFHB, EFHC1, EFHD1, EFHD2,
EFL1, EFNA1, EFNA3, EFNA4, EFNA5, EFNB1, EFNB2, EFR3A, EFR3B, EFTUD2, EGF, EGFL7, EGFR, EGLN1, EGLN2, EGLN3, EGR1, EGR2, EGR3, EHBP1, EHBP1L1, EHD1, EHD2, EHD3, EHD4,
EHF, EHHADH, EHMT1, EHMT2, EI24, EID1, EID2, EID2B, EID3, EIF1, EIF1AD, EIF1AX, EIF1AY, EIF1B, EIF2A, EIF2AK1, EIF2AK2, EIF2AK3, EIF2AK4, EIF2B1, EIF2B2, EIF2B3, EIF2B4, EIF2B5, EIF2D,
EIF2S1, EIF2S2, EIF2S3, EIF3A, EIF3B, EIF3D, EIF3E, EIF3F, EIF3G, EIF3H, EIF3I, EIF3J, EIF3K, EIF3L, EIF3M, EIF4A1, EIF4A2, EIF4A3, EIF4B, EIF4E, EIF4E2, EIF4E3, EIF4EBP1, EIF4EBP2, EIF4EBP3,
EIF4ENIF1, EIF4G1, EIF4G2, EIF4G3, EIF4H, EIF5, EIF5A, EIF5A2, EIF5B, EIF6, EIPR1, ELAC1, ELAC2, ELAPOR1, ELAVL1, ELAVL2, ELAVL3, ELAVL4, ELF1, ELF2, ELF3, ELF4, ELK1, ELK3, ELK4,
ELL, ELL2, ELL3, ELMO2, ELMO3, ELMOD2, ELMOD3, ELN, ELOA, ELOB, ELOC, ELOF1, ELOVL1, ELOVL2, ELOVL3, ELOVL4, ELOVL5, ELOVL6, ELOVL7, ELP1, ELP2, ELP3, ELP4, ELP5, ELP6,
ELSPBP1, EMB, EMC1, EMC10, EMC2, EMC3, EMC4, EMC6, EMC7, EMC8, EMC9, EMCN, EMD, EME1, EME2, EMG1, EMILIN2, EML1, EML2, EML3, EML4, EML6, EMP1, EMP2, EMP3,
EMSY, EN1, EN2, ENAH, ENAM, ENC1, ENDOD1, ENDOG, ENDOV, ENGASE, ENHO, ENKUR, ENO1, ENO2, ENO3, ENOPH1, ENOSF1, ENOX2, ENPEP, ENPP1, ENPP3, ENPP4, ENPP5, ENSA, ENTPD1,
ENTPD2, ENTPD4, ENTPD5, ENTPD6, ENTPD7, ENTR1, ENTREP1, ENTREP2, ENTREP3, ENY2, EOGT, EOLA1, EOLA2, EOMES, EP300, EP400, EP400P1, EPAS1, EPB41, EPB41L1, EPB41L2, EPB41L3, EPB41L4A, EPB41L4B, EPB41L5,
EPB42, EPC1, EPC2, EPCAM, EPDR1, EPG5, EPHA1, EPHA2, EPHA3, EPHA4, EPHA5, EPHA6, EPHA7, EPHB1, EPHB2, EPHB3, EPHB4, EPHB6, EPHX1, EPHX2, EPM2A, EPM2AIP1, EPN1, EPN2, EPN3,
EPOP, EPOR, EPPK1, EPRS1, EPS15, EPS15L1, EPS8, EPS8L1, EPS8L2, EPS8L3, EPSTI1, EQTN, ERAL1, ERAP1, ERAP2, ERBB2, ERBB3, ERBB4, ERBIN, ERC1, ERC2, ERCC1, ERCC2, ERCC3, ERCC4,
ERCC5, ERCC6, ERCC6L, ERCC6L2, ERCC8, ERF, ERG, ERG28, ERGIC1, ERGIC2, ERGIC3, ERH, ERI1, ERI2, ERI3, ERICH1, ERICH6, ERLEC1, ERLIN1, ERLIN2, ERLN, ERMAP, ERMARD, ERMN, ERMP1,
ERN1, ERO1A, ERO1B, ERP27, ERP29, ERP44, ERRFI1, ERV3-1, ERVFRD-1, ERVK3-1, ERVMER34-1, ESAM, ESCO1, ESCO2, ESD, ESF1, ESPL1, ESPN, ESPNL, ESR1, ESR2, ESRP1, ESRP2, ESRRA, ESRRB,
ESRRG, ESS2, ESYT1, ESYT2, ESYT3, ETAA1, ETDC, ETF1, ETFA, ETFB, ETFBKMT, ETFDH, ETFRF1, ETHE1, ETNK1, ETNK2, ETNPPL, ETS1, ETS2, ETV1, ETV2, ETV3, ETV4, ETV5, ETV6,
EVA1A, EVA1B, EVA1C, EVC, EVC2, EVI2A, EVI2B, EVI5, EVI5L, EVL, EVPL, EVPLL, EWSR1, EXD1, EXD2, EXD3, EXO1, EXO5, EXOC1, EXOC2, EXOC3, EXOC3L1, EXOC3L4, EXOC4, EXOC5,
EXOC6, EXOC6B, EXOC7, EXOC8, EXOG, EXOSC1, EXOSC10, EXOSC2, EXOSC3, EXOSC4, EXOSC5, EXOSC6, EXOSC7, EXOSC8, EXOSC9, EXPH5, EXT1, EXT2, EXTL2, EXTL3, EYA1, EYA3, EYA4, EYS, EZH1,
EZH2, EZR, F10, F11R, F2, F2RL1, F2RL2, F2RL3, F3, F5, F7, F8, FA2H, FAABTP, FAAH, FAAH2, FAAP100, FAAP20, FAAP24, FABP1, FABP2, FABP3, FABP5, FADD, FADS1,
FADS2, FADS3, FAF1, FAF2, FAH, FAHD1, FAHD2A, FAIM, FAM107B, FAM110A, FAM110B, FAM110C, FAM111A, FAM111B, FAM114A1, FAM114A2, FAM117A, FAM117B, FAM120A, FAM120A2P, FAM120AOS, FAM120B, FAM120C, FAM124A, FAM124B,
FAM131A, FAM131C, FAM133B, FAM135A, FAM135B, FAM13A, FAM13B, FAM13C, FAM149A, FAM149B1, FAM151A, FAM151B, FAM156A, FAM161A, FAM161B, FAM162A, FAM163A, FAM167A, FAM168A, FAM168B, FAM169A, FAM171A1, FAM171A2, FAM174A, FAM174B,
FAM174C, FAM177A1, FAM177B, FAM184A, FAM184B, FAM185A, FAM186A, FAM187A, FAM193A, FAM193B, FAM199X, FAM204A, FAM20B, FAM20C, FAM216A, FAM216B, FAM217B, FAM219A, FAM219B, FAM220A, FAM221A, FAM221B, FAM222A, FAM222B, FAM227A,
FAM227B, FAM228B, FAM229B, FAM234A, FAM234B, FAM241A, FAM241B, FAM24B, FAM32A, FAM3A, FAM3B, FAM3C, FAM43A, FAM43B, FAM47E, FAM50A, FAM53A, FAM53B, FAM53C, FAM76A, FAM76B, FAM81A, FAM81B, FAM86B1, FAM86B2,
FAM86C1P, FAM89B, FAM8A1, FAM91A1, FAM9B, FAN1, FANCA, FANCB, FANCC, FANCD2, FANCD2OS, FANCE, FANCG, FANCI, FANCL, FANCM, FANK1, FAR1, FAR2, FARP1, FARP2, FARS2, FARSA, FARSB, FASN,
FASTK, FASTKD1, FASTKD2, FASTKD3, FASTKD4, FASTKD5, FAT1, FAT2, FAT4, FAU, FAXC, FAXDC2, FBF1, FBH1, FBL, FBLIM1, FBLL1, FBLN1, FBLN2, FBLN7, FBN1, FBN2, FBRS, FBRSL1, FBXL12,
FBXL13, FBXL14, FBXL15, FBXL16, FBXL17, FBXL18, FBXL19, FBXL2, FBXL20, FBXL3, FBXL4, FBXL5, FBXL6, FBXL7, FBXL8, FBXL9P, FBXO10, FBXO11, FBXO15, FBXO16, FBXO17, FBXO21, FBXO22, FBXO24, FBXO25,
FBXO27, FBXO28, FBXO30, FBXO31, FBXO32, FBXO33, FBXO34, FBXO36, FBXO38, FBXO4, FBXO40, FBXO41, FBXO42, FBXO43, FBXO44, FBXO45, FBXO46, FBXO48, FBXO5, FBXO6, FBXO7, FBXO8, FBXO9, FBXW10B, FBXW11,
FBXW2, FBXW4, FBXW5, FBXW7, FBXW8, FBXW9, FCF1, FCGR2A, FCGR2B, FCGR3B, FCGRT, FCHO1, FCHO2, FCHSD1, FCHSD2, FCRL5, FCRL6, FCRLA, FCSK, FDFT1, FDPS, FDX1, FDX2, FDXACB1, FDXR,
FECH, FEM1A, FEM1B, FEM1C, FEN1, FER, FERD3L, FERMT1, FERMT2, FERMT3, FERRY3, FEZ2, FEZF1, FFAR2, FGA, FGB, FGD3, FGD4, FGD6, FGF1, FGF10, FGF11, FGF14, FGF18, FGF19,
FGF2, FGF20, FGF21, FGF3, FGF5, FGF8, FGF9, FGFBP2, FGFBP3, FGFR1, FGFR1OP2, FGFR2, FGFR3, FGFR4, FGG, FGGY, FGL1, FH, FHAD1, FHDC1, FHIP1A, FHIP1B, FHIP2A, FHIP2B, FHIT,
FHL1, FHL2, FHL3, FHOD1, FIBCD1, FIBP, FICD, FIG4, FIGN, FIGNL1, FILIP1, FILIP1L, FIMP1, FIP1L1, FIRRM, FIS1, FITM1, FITM2, FIZ1, FJX1, FKBP10, FKBP11, FKBP14, FKBP15, FKBP1A,
FKBP2, FKBP3, FKBP4, FKBP5, FKBP7, FKBP8, FKBP9, FKSG49, FKSG59, FKSG62, FKTN, FLACC1, FLAD1, FLCN, FLG, FLG2, FLI1, FLII, FLNA, FLNB, FLNC, FLOT1, FLOT2, FLRT2, FLRT3,
FLT1, FLT3, FLT3LG, FLVCR1, FLVCR2, FLYWCH1, FLYWCH2, FMC1, FMN1, FMN2, FMNL2, FMNL3, FMO1, FMO4, FMO5, FMR1, FN1, FN3K, FN3KRP, FNBP1, FNBP1L, FNBP4, FNDC1, FNDC3A, FNDC3B,
FNDC4, FNDC5, FNDC8, FNIP1, FNIP2, FNTA, FNTB, FOCAD, FOLR1, FOLR3, FOS, FOSB, FOSL1, FOSL2, FOXA1, FOXA2, FOXA3, FOXB1, FOXC1, FOXD1, FOXD3, FOXF2, FOXG1, FOXH1, FOXI3,
FOXJ1, FOXJ2, FOXJ3, FOXK1, FOXK2, FOXL1, FOXM1, FOXN2, FOXN3, FOXN4, FOXO1, FOXO3, FOXO4, FOXO6, FOXP1, FOXP2, FOXP4, FOXQ1, FOXRED1, FOXRED2, FPGS, FPGT, FPR1, FPR3, FRA10AC1,
FRAS1, FRAT1, FRAT2, FREM1, FREM2, FRG1, FRK, FRMD3, FRMD4A, FRMD4B, FRMD5, FRMD6, FRMD8, FRMPD1, FRMPD2, FRRS1, FRRS1L, FRS2, FRS3, FRY, FRYL, FSAF1, FSBP, FSCB, FSCN1,
FSD1L, FSHR, FSIP1, FST, FSTL3, FSTL5, FTCD, FTCDNL1, FTH1, FTL, FTO, FTSJ1, FTSJ3, FUBP1, FUCA1, FUCA2, FUNDC2, FUOM, FURIN, FUS, FUT1, FUT2, FUT4, FUT5, FUT8,
FUZ, FXN, FXR1, FXR2, FXYD3, FXYD5, FXYD6, FYB1, FYB2, FYCO1, FYN, FYRD1, FYTTD1, FZD1, FZD2, FZD3, FZD4, FZD5, FZD6, FZD7, FZD8, FZD9, FZR1, G0S2, G2E3,
G3BP1, G3BP2, G6PC1, G6PC3, G6PD, GAA, GAB1, GAB2, GAB3, GABARAP, GABARAPL1, GABARAPL2, GABBR1, GABBR2, GABPA, GABPB1, GABPB2, GABRA2, GABRA6, GABRB3, GABRD, GABRE, GABRP, GAD1, GAD2,
GADD45A, GADD45B, GADD45G, GADD45GIP1, GAFA3, GAK, GAL, GAL3ST1, GAL3ST3, GAL3ST4, GALC, GALE, GALK2, GALM, GALNS, GALNT1, GALNT10, GALNT12, GALNT13, GALNT14, GALNT16, GALNT18, GALNT2, GALNT3, GALNT4,
GALNT6, GALNT7, GALNT8, GALNT9, GALNTL5, GALNTL6, GALR2, GALT, GAMT, GAN, GANAB, GANC, GAPDH, GAPT, GAPVD1, GAR1, GAREM1, GARIN1B, GARIN2, GARIN5A, GARIN6, GARNL3, GARRE1, GARS1, GART,
GAS1, GAS2, GAS2L1, GAS2L3, GAS6, GAS7, GASK1B, GATA1, GATA2, GATA3, GATA4, GATA5, GATA6, GATAD1, GATAD2A, GATAD2B, GATB, GATC, GATD1, GATM, GBA1, GBA2, GBE1, GBF1, GBP2,
GBP4, GBP5, GBP7, GBX2, GC, GCA, GCAT, GCC1, GCC2, GCDH, GCFC2, GCH1, GCHFR, GCK, GCKR, GCLC, GCLM, GCN1, GCNT1, GCNT2, GCNT3, GCSAM, GCSH, GDA, GDAP1,
GDAP2, GDE1, GDF1, GDF11, GDF15, GDF2, GDF3, GDF5, GDF9, GDI1, GDI2, GDNF, GDPD1, GDPD3, GDPD4, GDPD5, GDPGP1, GEM, GEMIN2, GEMIN4, GEMIN5, GEMIN6, GEMIN7, GEMIN8, GEN1,
GET1, GET3, GET4, GFAP, GFER, GFI1B, GFM1, GFM2, GFOD1, GFOD2, GFPT1, GFPT2, GFRA2, GFRA3, GFUS, GGA1, GGA2, GGA3, GGACT, GGCT, GGCX, GGH, GGN, GGNBP2, GGPS1,
GGT1, GGT7, GHDC, GHITM, GHR, GHRHR, GHRL, GID4, GID8, GIGYF1, GIGYF2, GIMD1, GIN1, GINM1, GINS1, GINS2, GINS3, GINS4, GIPC1, GIPC2, GIPR, GIT1, GIT2, GJB1, GJB3,
GJD4, GK, GK5, GKN1, GKN2, GLA, GLB1, GLB1L, GLB1L3, GLCCI1, GLCE, GLDC, GLDN, GLE1, GLG1, GLI1, GLI2, GLI3, GLI4, GLIPR1, GLIPR1L1, GLIPR1L2, GLIPR2, GLIS1, GLIS2,
GLIS3, GLMN, GLMP, GLO1, GLOD4, GLRA1, GLRA3, GLRB, GLRX, GLRX2, GLRX3, GLRX5, GLS, GLS2, GLT8D1, GLT8D2, GLTP, GLTPD2, GLUD1, GLUL, GLYATL1, GLYCTK, GLYR1, GMCL1, GMDS,
GMEB1, GMEB2, GMFB, GMFG, GMIP, GMNC, GMNN, GMPPA, GMPPB, GMPR, GMPR2, GMPS, GNA11, GNA12, GNA13, GNAI1, GNAI2, GNAI3, GNAL, GNAO1, GNAQ, GNAS, GNAT2, GNAZ, GNB1,
GNB1L, GNB2, GNB3, GNB4, GNB5, GNE, GNG10, GNG12, GNG3, GNG4, GNG5, GNG7, GNL1, GNL2, GNL3, GNPAT, GNPDA1, GNPDA2, GNPNAT1, GNPTAB, GNPTG, GNRH1, GNS, GOLGA1, GOLGA2,
GOLGA3, GOLGA4, GOLGA5, GOLGA7, GOLGA7B, GOLGA8A, GOLGA8B, GOLGB1, GOLIM4, GOLM1, GOLM2, GOLPH3, GOLPH3L, GOLT1A, GOLT1B, GON4L, GON7, GOPC, GORAB, GORASP1, GORASP2, GOSR1, GOSR2, GOT1, GOT1L1,
GOT2, GP2, GP6, GPA33, GPAA1, GPALPP1, GPAM, GPAT3, GPAT4, GPATCH11, GPATCH2, GPATCH2L, GPATCH3, GPATCH4, GPATCH8, GPBAR1, GPBP1, GPBP1L1, GPC1, GPC2, GPC3, GPC4, GPC5, GPC6, GPCPD1,
GPD1, GPD1L, GPD2, GPHN, GPHRA, GPHRB, GPI, GPKOW, GPM6A, GPM6B, GPN1, GPN2, GPN3, GPNMB, GPR107, GPR108, GPR137, GPR137B, GPR137C, GPR141, GPR146, GPR149, GPR155, GPR156, GPR157,
GPR158, GPR160, GPR161, GPR176, GPR180, GPR183, GPR19, GPR21, GPR3, GPR35, GPR39, GPR55, GPR63, GPR78, GPR85, GPR87, GPRASP3, GPRC5A, GPRC5B, GPRC5C, GPRIN1, GPRIN2, GPRIN3, GPS1, GPS2,
GPSM2, GPSM3, GPT, GPT2, GPX1, GPX2, GPX3, GPX4, GPX5, GPX8, GRAMD1A, GRAMD1B, GRAMD1C, GRAMD2A, GRAMD2B, GRAMD4, GRAP2, GRB10, GRB14, GRB2, GRB7, GREB1, GREB1L, GREM2, GRHL1,
GRHL2, GRHL3, GRHPR, GRIA1, GRIA4, GRIK2, GRIK4, GRIN1, GRIN2A, GRIN2B, GRIN2C, GRINA, GRIP1, GRIP2, GRIPAP1, GRK2, GRK3, GRK4, GRK5, GRK6, GRM3, GRM4, GRM8, GRN, GRPEL1,
GRPEL2, GRSF1, GRTP1, GRWD1, GRXCR2, GSAP, GSC, GSDMB, GSDME, GSE1, GSG1, GSK3A, GSK3B, GSKIP, GSPT1, GSR, GSS, GSTA2, GSTA3, GSTA4, GSTCD, GSTK1, GSTM3, GSTM4, GSTO1,
GSTO2, GSTP1, GSTZ1, GTF2A1, GTF2A2, GTF2B, GTF2E1, GTF2E2, GTF2F1, GTF2F2, GTF2H1, GTF2H2C, GTF2H3, GTF2H4, GTF2H5, GTF2I, GTF2IRD1, GTF3A, GTF3C1, GTF3C2, GTF3C3, GTF3C4, GTF3C5, GTF3C6, GTPBP1,
GTPBP10, GTPBP2, GTPBP3, GTPBP4, GTPBP6, GTPBP8, GTSE1, GTSF1L, GUCA1A, GUCA2A, GUCA2B, GUCD1, GUCY1A1, GUCY1A2, GUCY1B1, GUCY2C, GUF1, GUK1, GULP1, GUSB, GVQW3, GXYLT1, GXYLT2, GYG1, GYPA,
GYS1, GYS2, GZF1, GZMK, H1-0, H1-10, H1-2, H1-3, H1-4, H1-5, H1-7, H2AC11, H2AC12, H2AC14, H2AC18, H2AC20, H2AC21, H2AC25, H2AC4, H2AC6, H2AC7, H2AJ, H2AX, H2AZ1, H2AZ2,
H2BC11, H2BC12, H2BC13, H2BC14, H2BC15, H2BC17, H2BC18, H2BC21, H2BC26, H2BC3, H2BC4, H2BC5, H2BC9, H3-3A, H3C1, H3C15, H4C1, H6PD, HAAO, HABP2, HABP4, HACD1, HACD2, HACD3, HACE1,
HACL1, HACL2, HADH, HADHA, HADHB, HAGH, HAGHL, HAL, HAMP, HAND1, HAO2, HAP1, HAPLN1, HAPSTR1, HARBI1, HARS1, HARS2, HAS2, HAS3, HASPIN, HAT1, HAUS1, HAUS2, HAUS3, HAUS4,
HAUS5, HAUS6, HAUS7, HAUS8, HAVCR1, HAVCR2, HAX1, HBD, HBEGF, HBP1, HBQ1, HBS1L, HCCS, HCFC1, HCFC1R1, HCFC2, HCN1, HCN3, HCN4, HCST, HDAC1, HDAC10, HDAC11, HDAC2, HDAC3,
HDAC4, HDAC5, HDAC6, HDAC7, HDAC8, HDAC9, HDDC2, HDDC3, HDGF, HDGFL2, HDGFL3, HDHD2, HDHD3, HDHD5, HDIP1, HDLBP, HEATR1, HEATR4, HEATR5A, HEATR5B, HEATR6, HEBP1, HEBP2, HECA, HECTD1,
HECTD2, HECTD3, HECTD4, HECW1, HECW2, HEG1, HELB, HELLS, HELQ, HELT, HELZ, HELZ2, HEMGN, HEMK1, HEMK2, HENMT1, HEPACAM, HEPH, HEPN1, HERC1, HERC3, HERC4, HERC5, HERC6, HERPUD1,
HERPUD2, HES1, HES2, HES4, HES5, HES6, HES7, HESX1, HEXA, HEXB, HEXD, HEXIM1, HEXIM2, HEY1, HEY2, HFE, HFM1, HGD, HGFAC, HGH1, HGS, HGSNAT, HHAT, HHEX, HHIP,
HHLA1, HHLA2, HIBADH, HIBCH, HIC1, HIC2, HID1, HIF1A, HIF1AN, HIF3A, HIGD1A, HIGD2A, HIGD2B, HIKESHI, HILPDA, HINFP, HINT1, HINT2, HINT3, HIP1, HIP1R, HIPK1, HIPK2, HIPK3, HIRA,
HIRIP3, HIVEP1, HIVEP3, HJURP, HJV, HK1, HK2, HK3, HLA-A, HLA-DMA, HLA-F, HLCS, HLF, HLTF, HLX, HM13, HMBOX1, HMBS, HMCES, HMCN1, HMCN2, HMG20A, HMG20B, HMGA1, HMGA2,
HMGB1, HMGB2, HMGB4, HMGCL, HMGCR, HMGCS1, HMGCS2, HMGN1, HMGN2, HMGN3, HMGN4, HMGXB3, HMGXB4, HMMR, HMOX1, HMOX2, HMX3, HNF1A, HNF1B, HNF4A, HNF4G, HNMT, HNRNPA0, HNRNPA1, HNRNPA2B1,
HNRNPA3, HNRNPAB, HNRNPC, HNRNPD, HNRNPDL, HNRNPF, HNRNPH1, HNRNPH2, HNRNPH3, HNRNPK, HNRNPL, HNRNPLL, HNRNPM, HNRNPR, HNRNPU, HNRNPUL1, HNRNPUL2, HNRNPUL2-BSCL2, HOATZ, HOGA1, HOMER1, HOMER2, HOMER3, HOMEZ, HOOK1,
HOOK2, HOOK3, HOPX, HOXA10, HOXA13, HOXA5, HOXA6, HOXA7, HOXA9, HOXB2, HOXB3, HOXB4, HOXB5, HOXB6, HOXB9, HOXC12, HOXC4, HOXC5, HOXC6, HOXC9, HOXD1, HOXD12, HP, HP1BP3, HPCA,
HPCAL1, HPCAL4, HPD, HPF1, HPGD, HPN, HPR, HPRT1, HPS1, HPS3, HPS4, HPS5, HPS6, HPSE, HPSE2, HPX, HRAS, HRCT1, HRG, HRH1, HRH4, HROB, HS1BP3, HS2ST1, HS3ST1,
HS3ST2, HS3ST3B1, HS3ST5, HS6ST1, HSBP1, HSBP1L1, HSCB, HSD11B1L, HSD11B2, HSD17B10, HSD17B11, HSD17B12, HSD17B14, HSD17B2, HSD17B4, HSD17B6, HSD17B7, HSD17B8, HSD3B1, HSD3B7, HSDL1, HSDL2, HSF1, HSF2, HSF2BP,
HSF4, HSF5, HSP90AA1, HSP90AB1, HSP90B1, HSPA12A, HSPA13, HSPA14, HSPA1A, HSPA1B, HSPA1L, HSPA2, HSPA4, HSPA4L, HSPA5, HSPA6, HSPA8, HSPA9, HSPB1, HSPB2, HSPB2-C11orf52, HSPB3, HSPB6, HSPB9, HSPBAP1,
HSPBP1, HSPD1, HSPE1, HSPE1-MOB4, HSPG2, HSPH1, HTATIP2, HTATSF1, HTD2, HTR1D, HTR2B, HTR3A, HTR5A, HTRA2, HTRA3, HTT, HUNK, HUS1, HUS1B, HUWE1, HVCN1, HYAL1, HYAL2, HYAL3, HYAL4,
HYCC1, HYCC2, HYDIN, HYI, HYKK, HYLS1, HYOU1, HYPK, IAPP, IARS1, IARS2, IBA57, IBTK, ICA1, ICA1L, ICAM1, ICAM2, ICAM4, ICAM5, ICE1, ICE2, ICMT, ID1, ID2, ID3,
IDE, IDH1, IDH2, IDH3A, IDH3B, IDH3G, IDI1, IDNK, IDO1, IDS, IDUA, IER2, IER3, IER3IP1, IER5, IER5L, IFFO1, IFFO2, IFI16, IFI27, IFI27L1, IFI30, IFI35, IFI44L, IFI6,
IFIH1, IFIT1, IFIT2, IFIT3, IFIT5, IFITM1, IFITM10, IFITM2, IFITM3, IFITM5, IFNAR1, IFNAR2, IFNE, IFNGR1, IFNGR2, IFNL1, IFRD1, IFRD2, IFT122, IFT140, IFT172, IFT20, IFT22, IFT25, IFT27,
IFT38, IFT43, IFT46, IFT52, IFT54, IFT56, IFT57, IFT70A, IFT70B, IFT74, IFT80, IFT81, IFT88, IFTAP, IGBP1, IGDCC3, IGDCC4, IGF1, IGF1R, IGF2BP1, IGF2BP2, IGF2BP3, IGF2R, IGFBP1, IGFBP2,
IGFBP3, IGFBP6, IGFBP7, IGFBPL1, IGFL1, IGFL2, IGFL4, IGFLR1, IGHMBP2, IGLV1-36, IGLV1-44, IGLV1-51, IGLV10-54, IGLV4-3, IGLV6-57, IGLV7-46, IGLV9-49, IGSF10, IGSF11, IGSF23, IGSF3, IGSF8, IGSF9, IGSF9B, IHH,
IK, IKBIP, IKBKB, IKBKE, IKBKG, IKZF2, IKZF3, IKZF4, IKZF5, IL10RA, IL10RB, IL11RA, IL12A, IL12RB1, IL13, IL13RA1, IL15, IL17B, IL17D, IL17RA, IL17RB, IL17RC, IL17RD, IL17RE, IL18,
IL18R1, IL1B, IL1R1, IL1RAP, IL1RN, IL2, IL20, IL22RA1, IL22RA2, IL23A, IL23R, IL24, IL2RB, IL31RA, IL33R, IL34, IL38, IL4, IL40, IL4I1, IL4R, IL5, IL5RA, IL6R, IL6ST,
IL7R, IL9, ILDR1, ILDR2, ILF2, ILF3, ILK, ILKAP, ILRUN, IMMP1L, IMMP2L, IMMT, IMP3, IMP4, IMPA1, IMPA2, IMPACT, IMPDH1, IMPDH2, IMPG1, IMPG2, INAFM1, INAFM2, INAVA, INCA1,
INCENP, INF2, ING1, ING2, ING3, ING4, ING5, INHA, INHBA, INHBC, INHBE, INIP, INKA1, INKA2, INMT, INMT-MINDY4, INO80, INO80B, INO80B-WBP1, INO80C, INO80D, INO80E, INPP1, INPP4A, INPP4B,
INPP5A, INPP5B, INPP5E, INPP5F, INPP5K, INPPL1, INSIG1, INSIG2, INSL6, INSM1, INSR, INSYN2B, INTS1, INTS10, INTS11, INTS12, INTS13, INTS14, INTS15, INTS2, INTS3, INTS4, INTS5, INTS6, INTS6L,
INTS7, INTS8, INTS9, INTU, INVS, IP6K1, IP6K2, IPCEF1, IPMK, IPO11, IPO13, IPO4, IPO5, IPO7, IPO8, IPO9, IPPK, IQANK1, IQCB1, IQCC, IQCE, IQCF5, IQCH, IQCJ, IQCK,
IQCN, IQGAP1, IQGAP2, IQGAP3, IQSEC1, IQUB, IRAG1, IRAG2, IRAK1BP1, IRAK2, IRAK3, IRAK4, IREB2, IRF1, IRF2, IRF2BP1, IRF2BP2, IRF2BPL, IRF3, IRF4, IRF6, IRF7, IRF8, IRF9, IRGQ,
IRS1, IRS2, IRX2-DT, IRX3, IRX4, IRX5, ISCA1, ISCA2, ISCU, ISG15, ISG20, ISG20L2, ISL1, ISL2, ISLR2, ISM2, ISOC1, ISOC2, IST1, ISX, ISY1, ISYNA1, ITCH, ITFG1, ITFG2,
ITGA1, ITGA11, ITGA2, ITGA3, ITGA5, ITGA6, ITGA7, ITGA8, ITGA9, ITGAE, ITGAM, ITGAV, ITGAX, ITGB1, ITGB1BP1, ITGB3BP, ITGB4, ITGB5, ITGB6, ITGB7, ITGB8, ITGBL1, ITIH1, ITIH2, ITIH4,
ITK, ITLN2, ITM2A, ITM2B, ITM2C, ITPA, ITPK1, ITPKA, ITPKB, ITPKC, ITPR1, ITPR2, ITPR3, ITPRID1, ITPRID2, ITPRIP, ITPRIPL1, ITPRIPL2, ITSN1, ITSN2, IVD, IVL, IVNS1ABP, IWS1, IZUMO1,
IZUMO4, JADE1, JADE2, JADE3, JAG1, JAG2, JAGN1, JAK1, JAK2, JAK3, JAKMIP1, JAKMIP2, JAM2, JARID2, JAZF1, JDP2, JKAMP, JMJD1C, JMJD4, JMJD6, JMJD7, JMJD8, JMY, JOSD1, JOSD2,
JPH1, JPT1, JPT2, JRK, JRKL, JSRP1, JTB, JUN, JUNB, JUND, JUP, KALRN, KANK1, KANK2, KANK3, KANSL1, KANSL1L, KANSL2, KANSL3, KANTR, KARS1, KASH5, KAT14, KAT2A, KAT2B,
KAT5, KAT6A, KAT6B, KAT7, KAT8, KATNA1, KATNAL1, KATNAL2, KATNB1, KATNBL1, KATNIP, KAZALD1, KAZN, KBTBD13, KBTBD2, KBTBD3, KBTBD4, KBTBD6, KBTBD7, KBTBD8, KCMF1, KCNA10, KCNA3, KCNA6, KCNAB1,
KCNAB2, KCNB1, KCNB2, KCNC1, KCNC3, KCNC4, KCND1, KCNE1, KCNE2, KCNF1, KCNG1, KCNG3, KCNH1, KCNH2, KCNH4, KCNH5, KCNH7, KCNIP1, KCNIP2, KCNIP3, KCNIP4, KCNJ1, KCNJ10, KCNJ11, KCNJ12,
KCNJ13, KCNJ15, KCNJ16, KCNJ2, KCNJ3, KCNJ5, KCNJ5-AS1, KCNJ6, KCNJ8, KCNK1, KCNK10, KCNK12, KCNK2, KCNK5, KCNMB2, KCNMB4, KCNN2, KCNN3, KCNQ1, KCNQ2, KCNQ3, KCNQ4, KCNQ5, KCNRG, KCNS2,
KCNT1, KCNT2, KCNU1, KCNV2, KCP, KCTD1, KCTD10, KCTD11, KCTD13, KCTD14, KCTD15, KCTD16, KCTD17, KCTD18, KCTD2, KCTD20, KCTD21, KCTD3, KCTD5, KCTD6, KCTD7, KCTD8, KCTD9, KDELR1, KDELR2,
KDELR3, KDF1, KDM1A, KDM1B, KDM2A, KDM2B, KDM3A, KDM3B, KDM4A, KDM4B, KDM4C, KDM4D, KDM5A, KDM5B, KDM5C, KDM5D, KDM6A, KDM6B, KDM7A, KDM8, KDSR, KEAP1, KEL, KGD4, KHDC1,
KHDC4, KHDRBS1, KHDRBS2, KHDRBS3, KHK, KHNYN, KHSRP, KIAA0040, KIAA0232, KIAA0319, KIAA0319L, KIAA0513, KIAA0586, KIAA0753, KIAA0825, KIAA0930, KIAA1143, KIAA1191, KIAA1217, KIAA1328, KIAA1549, KIAA1586, KIAA1614, KIAA1671, KIAA1958,
KIAA2012, KIAA2013, KICS2, KIDINS220, KIF11, KIF12, KIF13A, KIF13B, KIF14, KIF15, KIF16B, KIF17, KIF18A, KIF18B, KIF1A, KIF1B, KIF1C, KIF20A, KIF20B, KIF21A, KIF21B, KIF22, KIF23, KIF25, KIF26A,
KIF26B, KIF27, KIF2A, KIF2C, KIF3A, KIF3B, KIF3C, KIF4A, KIF5B, KIF5C, KIF9, KIFAP3, KIFBP, KIFC1, KIFC2, KIFC3, KIN, KIRREL1, KIRREL3, KIT, KITLG, KIZ, KLB, KLC1, KLC2,
KLC4, KLF10, KLF11, KLF13, KLF15, KLF16, KLF2, KLF3, KLF4, KLF5, KLF6, KLF7, KLF8, KLHDC1, KLHDC10, KLHDC2, KLHDC3, KLHDC4, KLHDC7A, KLHDC8A, KLHDC8B, KLHDC9, KLHL11, KLHL12, KLHL17,
KLHL18, KLHL2, KLHL20, KLHL21, KLHL22, KLHL23, KLHL24, KLHL25, KLHL26, KLHL27, KLHL28, KLHL3, KLHL32, KLHL35, KLHL36, KLHL38, KLHL4, KLHL42, KLHL5, KLHL6, KLHL7, KLHL8, KLHL9, KLK1, KLK10,
KLK11, KLK13, KLK6, KLK7, KLK8, KLLN, KLRD1, KLRF2, KLRG1, KLRK1, KMO, KMT2A, KMT2B, KMT2C, KMT2D, KMT2E, KMT5A, KMT5B, KMT5C, KNL1, KNOP1, KNSTRN, KNTC1, KPNA1, KPNA2,
KPNA3, KPNA4, KPNA5, KPNA6, KPNA7, KPNB1, KPTN, KRABD2, KRABD3, KRABD4, KRABD5, KRAS, KRCC1, KREMEN1, KREMEN2, KRI1, KRIT1, KRR1, KRT10, KRT10-AS1, KRT13, KRT14, KRT15, KRT18, KRT19,
KRT222, KRT23, KRT27, KRT3, KRT39, KRT4, KRT5, KRT7, KRT72, KRT75, KRT79, KRT8, KRT80, KRT81, KRT86, KRTAP1-5, KRTAP2-2, KRTAP2-3, KRTAP2-4, KRTAP23-1, KRTAP25-1, KRTAP3-1, KRTAP4-12, KRTAP4-2, KRTAP4-4,
KRTAP4-6, KRTAP4-7, KRTAP4-8, KRTAP5-7, KRTAP9-4, KRTCAP2, KRTCAP3, KSR1, KSR2, KTI12, KTN1, KXD1, KY, KYAT1, KYAT3, KYNU, L1CAM, L1TD1, L2HGDH, L3HYPDH, L3MBTL1, L3MBTL2, L3MBTL3, LACC1, LACTB,
LACTB2, LAD1, LAGE3, LAMA1, LAMA2, LAMA3, LAMA4, LAMA5, LAMB1, LAMB2, LAMB3, LAMB4, LAMC1, LAMC2, LAMP1, LAMP2, LAMP3, LAMTOR1, LAMTOR2, LAMTOR3, LAMTOR4, LAMTOR5, LANCL1, LANCL2, LAP3,
LAPTM4A, LAPTM4B, LAPTM5, LARGE1, LARP1, LARP1B, LARP4, LARP4B, LARP7, LARS1, LARS2, LAS1L, LASP1, LATS1, LATS2, LAX1, LAYN, LBH, LBHD1, LBR, LBX2, LCA5, LCA5L, LCAT, LCK,
LCLAT1, LCMT1, LCMT2, LCN12, LCN9, LCNL1, LCOR, LCORL, LCT, LCTL, LDAF1, LDAH, LDB1, LDB2, LDB3, LDHA, LDHB, LDHC, LDHD, LDLR, LDLRAD3, LDLRAD4, LDLRAP1, LEAP2, LEF1,
LEFTY1, LEKR1, LEMD1, LEMD2, LEMD3, LENEP, LENG1, LENG8, LEO1, LEP, LEPR, LEPROT, LEPROTL1, LETM1, LETM2, LETMD1, LFNG, LGALS1, LGALS3, LGALS3BP, LGALS4, LGALS8, LGALS9, LGALSL, LGI1,
LGI3, LGI4, LGMN, LGR4, LGR5, LGR6, LGSN, LHCGR, LHFPL1, LHFPL2, LHFPL5, LHPP, LHX2, LHX6, LHX8, LIAS, LIAT1, LIF, LIFR, LIG1, LIG3, LIG4, LIMA1, LIMCH1, LIMD1,
LIMD2, LIMK2, LIMS1, LIN28A, LIN28B, LIN37, LIN52, LIN54, LIN7A, LIN7B, LIN7C, LINC02693, LINC02694, LINC02881, LINC03040, LINGO1, LIPA, LIPE, LIPG, LIPH, LIPM, LIPT1, LIPT2, LITAF, LIX1,
LIX1L, LLGL1, LLGL2, LLPH, LMAN2, LMAN2L, LMBR1, LMBR1L, LMBRD1, LMBRD2, LMCD1, LMF1, LMF2, LMLN, LMNA, LMNB1, LMNB2, LMNTD1, LMNTD2, LMO3, LMO4, LMO7, LMOD2, LMTK2, LMTK3,
LMX1A, LNP1, LNPEP, LNPK, LNX1, LNX2, LOC100505841, LOC102723971, LOC112694756, LOC114841037, LOC400499, LOC402624, LOC441493, LOC645967, LOC730098, LONP1, LONP2, LONRF1, LONRF2, LONRF3, LOX, LOXL1, LOXL3, LPAR1, LPAR2,
LPAR5, LPAR6, LPCAT1, LPCAT2, LPCAT3, LPCAT4, LPGAT1, LPIN1, LPIN2, LPIN3, LPP, LPXN, LRAT, LRATD1, LRATD2, LRBA, LRCH1, LRCH3, LRCH4, LRFN3, LRFN4, LRG1, LRIF1, LRIG1, LRIG2,
LRIG3, LRIT3, LRMDA, LRP1, LRP10, LRP11, LRP1B, LRP2, LRP2BP, LRP3, LRP4, LRP5, LRP5L, LRP6, LRP8, LRPAP1, LRPPRC, LRR1, LRRC1, LRRC14, LRRC17, LRRC2, LRRC20, LRRC23, LRRC24,
LRRC27, LRRC28, LRRC32, LRRC34, LRRC36, LRRC37A3, LRRC37B, LRRC38, LRRC4, LRRC40, LRRC41, LRRC42, LRRC45, LRRC46, LRRC47, LRRC49, LRRC56, LRRC57, LRRC58, LRRC59, LRRC61, LRRC7, LRRC71, LRRC73, LRRC74B,
LRRC75A, LRRC75B, LRRC8A, LRRC8B, LRRC8C, LRRC8D, LRRC8E, LRRC9, LRRCC1, LRRD1, LRRFIP1, LRRFIP2, LRRIQ3, LRRK1, LRRK2, LRRN4, LRRTM3, LRRTM4, LRSAM1, LRTM1, LRTM3, LRTOMT, LRWD1, LSAMP, LSG1,
LSM1, LSM10, LSM11, LSM12, LSM14A, LSM14B, LSM3, LSM4, LSM5, LSM6, LSM7, LSM8, LSMEM1, LSR, LSS, LTA4H, LTAP1, LTBP1, LTBP2, LTBP3, LTBP4, LTBR, LTN1, LTO1, LTV1,
LUC7L, LUC7L2, LUC7L3, LUM, LURAP1L, LUZP1, LY6G5C, LY75, LY96, LYAR, LYG2, LYL1, LYN, LYPD1, LYPD4, LYPD5, LYPD6, LYPD6B, LYPLA1, LYPLA2, LYPLAL1, LYRM1, LYRM2, LYRM4, LYRM7,
LYRM9, LYSET, LYSMD1, LYSMD3, LYSMD4, LYST, LYZ, LYZL2, LZIC, LZTFL1, LZTR1, LZTS2, LZTS3, M1AP, M6PR, MAB21L2, MAB21L3, MAB21L4, MACC1, MACF1, MACIR, MACO1, MACROD1, MACROD2, MACROH2A1,
MACROH2A2, MAD1L1, MAD2L1, MAD2L1BP, MAD2L2, MADCAM1, MADD, MAEA, MAEL, MAF, MAF1, MAFA, MAFB, MAFF, MAFG, MAFK, MAG, MAGEB2, MAGEB3, MAGED1, MAGEF1, MAGEH1, MAGI1, MAGI2, MAGI3,
MAGOH, MAGOHB, MAGT1, MAIP1, MAK, MAK16, MAL2, MALRD1, MALSU1, MALT1, MAMDC2, MAMDC4, MAML1, MAML2, MAML3, MAMSTR, MAN1A1, MAN1A2, MAN1B1, MAN1C1, MAN2A1, MAN2A2, MAN2B2, MAN2C1, MANBA,
MANBAL, MANEA, MANEAL, MANF, MANSC1, MAOA, MAOB, MAP1A, MAP1B, MAP1LC3A, MAP1LC3B, MAP1S, MAP2, MAP2K1, MAP2K2, MAP2K3, MAP2K4, MAP2K5, MAP2K6, MAP2K7, MAP3K1, MAP3K10, MAP3K11, MAP3K12, MAP3K13,
MAP3K14, MAP3K2, MAP3K20, MAP3K21, MAP3K3, MAP3K4, MAP3K5, MAP3K6, MAP3K7, MAP3K7CL, MAP3K8, MAP3K9, MAP4, MAP4K1, MAP4K3, MAP4K4, MAP4K5, MAP7, MAP7D1, MAP7D2, MAP7D3, MAP9, MAPDA, MAPK1, MAPK10,
MAPK13, MAPK14, MAPK1IP1L, MAPK3, MAPK6, MAPK7, MAPK8, MAPK8IP1, MAPK8IP2, MAPK8IP3, MAPK9, MAPKAP1, MAPKAPK3, MAPKAPK5, MAPKBP1, MAPRE2, MAPRE3, MAPT, MARCHF10, MARCHF2, MARCHF3, MARCHF4, MARCHF5, MARCHF6, MARCHF7,
MARCHF8, MARCKS, MARCKSL1, MARF1, MARK2, MARK3, MARK4, MARS1, MARS2, MARVELD1, MARVELD2, MARVELD3, MAS1, MASP1, MASP2, MAST1, MAST2, MAST4, MASTL, MAT1A, MAT2A, MAT2B, MATCAP1, MATCAP2, MATN2,
MATN3, MATR3, MAU2, MAVS, MAX, MAZ, MB21D2, MBD1, MBD2, MBD3, MBD3L1, MBD4, MBD5, MBD6, MBIP, MBL2, MBLAC2, MBNL1, MBNL2, MBNL3, MBOAT1, MBOAT2, MBOAT4, MBOAT7, MBP,
MBTD1, MBTPS1, MBTPS2, MC1R, MC3R, MC4R, MCAT, MCC, MCCC1, MCCC2, MCEE, MCF2L, MCF2L2, MCFD2, MCIDAS, MCL1, MCM10, MCM2, MCM3, MCM3AP, MCM4, MCM5, MCM6, MCM7, MCM8,
MCM9, MCMBP, MCMDC2, MCOLN1, MCOLN3, MCPH1, MCRIP1, MCRIP2, MCRS1, MCTP1, MCTP2, MCTS1, MCU, MCUB, MCUR1, MDC1, MDFI, MDFIC, MDGA1, MDH1, MDH1B, MDH2, MDK, MDM2, MDM4,
MDN1, MDP1, ME1, ME2, ME3, MEA1, MEAF6, MEAK7, MECOM, MECP2, MECR, MED1, MED10, MED11, MED12, MED12L, MED13, MED13L, MED14, MED15, MED16, MED17, MED18, MED19, MED20,
MED21, MED22, MED23, MED24, MED25, MED26, MED27, MED28, MED29, MED30, MED31, MED4, MED6, MED7, MED8, MED9, MEF2A, MEF2B, MEF2C, MEF2D, MEGF10, MEGF11, MEGF6, MEGF8, MEGF9,
MEI1, MEIG1, MEIOB, MEIOC, MEIS1, MEIS2, MEIS3, MELK, MELTF, MEMO1, MEN1, MEOX2, MEP1A, MEPCE, MEPE, MERTK, MESD, MESP1, MESP2, MEST, MET, METAP1, METAP1D, METAP2, METRN,
METTL1, METTL13, METTL14, METTL15, METTL16, METTL17, METTL18, METTL21A, METTL22, METTL23, METTL25, METTL25B, METTL26, METTL27, METTL2A, METTL2B, METTL3, METTL4, METTL5, METTL6, METTL8, METTL9, MEX3A, MEX3B, MEX3C,
MEX3D, MFAP1, MFAP2, MFAP3, MFAP3L, MFAP4, MFF, MFGE8, MFHAS1, MFN1, MFN2, MFNG, MFSD1, MFSD11, MFSD2A, MFSD6, MFSD8, MGA, MGAM2, MGARP, MGAT1, MGAT2, MGAT4A, MGAT4B, MGAT4D,
MGAT5, MGAT5B, MGLL, MGME1, MGMT, MGP, MGRN1, MGST1, MGST2, MGST3, MIA, MIA-RAB4B, MIA2, MIA3, MIB1, MIB2, MICAL1, MICAL2, MICAL3, MICALL1, MICALL2, MICB, MICOS10, MICOS10-NBL1, MICOS13,
MICU1, MICU2, MICU3, MID1, MID1IP1, MIDEAS, MIDN, MIEF1, MIEF2, MIEN1, MIER1, MIER2, MIER3, MIF, MIF4GD, MIGA1, MIGA2, MIIP, MIMS1, MIMS2, MINDY1, MINDY2, MINDY3, MINDY4, MINK1,
MINPP1, MIOS, MIPEP, MIPOL1, MIR1915HG, MIR9-1HG, MIS12, MIS18A, MIS18BP1, MISFA, MISO1, MISP, MISP3, MITD1, MITF, MIX23, MIXL1, MKI67, MKKS, MKLN1, MKNK1, MKNK2, MKRN1, MKRN2, MKRN2OS,
MKRN3, MKS1, MKX, MLEC, MLF1, MLH1, MLH3, MLIP, MLKL, MLLT1, MLLT10, MLLT11, MLLT3, MLLT6, MLPH, MLST8, MLX, MLXIP, MLXIPL, MLYCD, MMAA, MMAB, MMACHC, MMADHC, MMD,
MME, MMP1, MMP10, MMP11, MMP12, MMP15, MMP16, MMP2, MMP20, MMP24, MMP24OS, MMP26, MMP27, MMRN1, MMRN2, MMS19, MMS22L, MMUT, MNAT1, MND1, MNMIP1, MNS1, MNT, MNX1, MOAP1,
MOB1A, MOB1B, MOB2, MOB3A, MOB3B, MOB3C, MOB4, MOCOS, MOCS1, MOCS2, MOCS3, MOGAT1, MOGAT2, MOGAT3, MOGS, MOK, MON1A, MON1B, MON2, MORC2, MORC3, MORC4, MORF4L1, MORF4L2, MORN1,
MORN2, MORN4, MORN5, MOSMO, MOSPD2, MOSPD3, MOV10, MOV10L1, MPC1, MPC2, MPDU1, MPG, MPHOSPH10, MPHOSPH6, MPHOSPH8, MPHOSPH9, MPI, MPLKIP, MPND, MPP1, MPP2, MPP3, MPP4, MPP7, MPPE1,
MPPED2, MPRIP, MPST, MPV17, MPV17L2, MPZ, MPZL1, MPZL2, MPZL3, MR1, MRAP2, MRAS, MRC2, MRE11, MREG, MRFAP1, MRFAP1L1, MRGBP, MRGPRD, MRGPRF, MRGPRX1, MRI1, MRLN, MRM1, MRM2,
MRM3, MRNIP, MRO, MROH1, MROH2B, MROH6, MROH7, MROH8, MRPL1, MRPL10, MRPL11, MRPL12, MRPL13, MRPL14, MRPL15, MRPL16, MRPL17, MRPL18, MRPL19, MRPL2, MRPL20, MRPL21, MRPL22, MRPL24, MRPL27
